Virus-Host PPI P-HIPSTer 2020
Organism: Homo sapiens
Source: Enrichr
Each entry lists human proteins that interact, or are predicted to interact, with a virus or viral protein.

Modoc virus non-structural protein 2B: SRC, STAT1, STAT3, EP300, ARHGEF4, GRB2
Modoc virus PreM protein: NPM1, SRC, STAT1, SUMO2, HSPA5, STAT3, BRCA1, GRB2
Mokola lyssavirus phosphoprotein M1 (gene: P): YWHAG, YWHAE, STAT1, YWHAB, YWHAQ, SFN, YWHAZ, YWHAH
Mokola lyssavirus M2 protein (gene: M): SRC, STAT1, BAG3, ATM, GRB2
Molluscum contagiosum virus subtype 1 MC096L (gene: MC096L): YWHAG, YWHAE, YWHAB, YWHAQ, SFN, YWHAZ, YWHAH
Molluscum contagiosum virus subtype 1 MC121L (gene: MC121L): YWHAG, YWHAE, YWHAB, YWHAQ, SFN, YWHAZ, YWHAH
Molluscum contagiosum virus subtype 1 MC092R (gene: MC092R): YWHAG, YWHAE, YWHAB, YWHAQ, SFN, YWHAZ, YWHAH
Molluscum contagiosum virus subtype 1 MC094R (gene: MC094R): PCNA, STAT1, TERF1, GRB2, YWHAZ
Molluscum contagiosum virus subtype 1 MC129R (gene: MC129R): PCNA, POLR3A, POLR2J2, RAD23B, POLR2J, SQSTM1, POLR2L
Molluscum contagiosum virus subtype 1 MC126R (gene: MC126R): YWHAG, YWHAE, YWHAB, YWHAQ, SFN, YWHAZ, YWHAH
Molluscum contagiosum virus subtype 1 MC103L (gene: MC103L): YWHAG, YWHAE, YWHAB, YWHAQ, SFN, YWHAZ, YWHAH
Molluscum contagiosum virus subtype 1 MC141R (gene: MC141R): YWHAG, YWHAE, YWHAB, YWHAQ, SFN, YWHAZ, YWHAH
Molluscum contagiosum virus subtype 1 MC150R (gene: MC150R): YWHAG, YWHAE, YWHAB, YWHAQ, SFN, YWHAZ, YWHAH
Molluscum contagiosum virus subtype 1 MC037R (gene: MC037R): YWHAG, YWHAE, YWHAB, YWHAQ, SFN, YWHAZ, YWHAH
Molluscum contagiosum virus subtype 1 MC001R (gene: MC001R): YWHAG, YWHAE, YWHAB, YWHAQ, SFN, YWHAZ, YWHAH
Molluscum contagiosum virus subtype 1 MC028L (gene: MC028L): YWHAG, YWHAE, YWHAB, YWHAQ, SFN, YWHAZ, YWHAH
Molluscum contagiosum virus subtype 1 MC055R (gene: MC055R): YWHAG, YWHAE, YWHAB, YWHAQ, SFN, YWHAZ, YWHAH
Molluscum contagiosum virus subtype 1 MC109L (gene: MC109L): YWHAG, YWHAE, YWHAB, YWHAQ, SFN, YWHAZ, YWHAH
Molluscum contagiosum virus subtype 1 MC006L (gene: MC006L): YWHAG, YWHAE, YWHAB, YWHAQ, SFN, YWHAZ, YWHAH
Molluscum contagiosum virus subtype 1 MC155R (gene: MC155R): YWHAG, YWHAE, YWHAB, YWHAQ, SFN, YWHAZ, YWHAH
Molluscum contagiosum virus subtype 1 MC163R (gene: MC163R): YWHAG, YWHAE, YWHAB, YWHAQ, SFN, YWHAZ, YWHAH
Molluscum contagiosum virus subtype 1 MC043L (gene: MC043L): YWHAG, YWHAE, YWHAB, YWHAQ, SFN, YWHAZ, YWHAH
Molluscum contagiosum virus subtype 1 MC133L (gene: MC133L): YWHAG, YWHAE, YWHAB, YWHAQ, SFN, YWHAZ, YWHAH
Molluscum contagiosum virus subtype 1 MC063L (gene: MC063L): YWHAG, YWHAE, YWHAB, YWHAQ, SFN, YWHAZ, YWHAH
Molluscum contagiosum virus subtype 1 MC036R (gene: MC036R): YWHAG, YWHAE, YWHAB, YWHAQ, SFN, YWHAZ, YWHAH
Molluscum contagiosum virus subtype 1 MC115L (gene: MC115L): YWHAG, YWHAE, YWHAB, YWHAQ, SFN, YWHAZ, YWHAH
Molluscum contagiosum virus subtype 1 MC146R (gene: MC146R): YWHAG, YWHAE, YWHAB, YWHAQ, SFN, YWHAZ, YWHAH
Molluscum contagiosum virus subtype 1 MC090R (gene: MC090R): YWHAG, RB1, YWHAE, YWHAB, YWHAQ, SFN, YWHAZ, YWHAH
Monkeypox virus B15R-like protein: APP, SRC, STAT1, STAT3, EP300, GRB2
Monkeypox virus serine protease inhibitor-like SPI-1 protein: SERPINB12, ITGA4, MSN, COPB1, TRIM28, GRB2, EZR
Monkeypox virus putative membrane-associated glycoprotein: YWHAG, YWHAE, YWHAB, YWHAQ, SFN, YWHAZ, YWHAH
Monkeypox virus DNA-dependent RNA polymerase subunit rpo132: PCNA, POLR3A, POLR2J2, POLR2I, POLR2J, POLR2L
Monkeypox virus interleukin-18-binding protein: SRC, STAT1, STAT3, BRCA1, GRB2
Monkeypox virus membrane protein: YWHAG, YWHAE, YWHAB, YWHAQ, SFN, YWHAZ, YWHAH
Monkeypox virus core protein vp8: YWHAG, YWHAE, YWHAB, YWHAQ, SFN, YWHAZ, YWHAH
Monkeypox virus bifunctional large subunit of mRNA capping enzyme protein/transcription termination factor VTF: YWHAG, RB1, YWHAE, YWHAB, YWHAQ, SFN, YWHAZ, YWHAH
Monkeypox virus ssDNA-binding phosphoprotein: YWHAG, YWHAE, YWHAB, YWHAQ, SFN, YWHAZ, YWHAH
Monkeypox virus Zaire-96-I-16 A12R (gene: A12R): YWHAG, YWHAE, YWHAB, YWHAQ, SFN, YWHAZ, YWHAH
Monkeypox virus Zaire-96-I-16 unchracterized protein (gene: C6R): APP, SRC, STAT1, STAT3, EP300, GRB2
Monkeypox virus Zaire-96-I-16 hypothetical protein (gene: F2L): YWHAG, YWHAE, YWHAB, YWHAQ, SFN, YWHAZ, YWHAH
